Organism: Homo sapiens
Source: GeneSigDB
Tissue: Breast
Study organism: Human
Platform: Illumina HumanWG 6 V1
Source paper: PMID 18387200, Genes1

Genes (1212):
AAAS, AARS1, ABAT, ABCC13, ABCC3, ABCC5, ABCE1, ABCF2, ABCG1, ABHD12, ABTB1, AC005280.1, AC007182.1, AC024270.1, ACAA2, ACAT2, ACHE, ACOX2, ACSS1, ACTG2, ACTL6A, ACVR1, ADAM15, ADAP1, ADAR,
ADCY3, ADCY9, ADIPOR2, ADIRF, AGPAT5, AHR, AHSA1, AIDA, AIMP1, AIMP2, AIRE, ALDH3B2, ALDH4A1, ALDH6A1, ALDOA, ALG8, ALKBH7, ALPP, AMD1, AMFR, AMPD2, ANAPC1, ANK3, ANKRD44, ANXA2,
AP1S1, AP4B1, APOBEC3A, APP, APPBP2, AREG, ARHGAP12, ARHGEF16, ARL3, ARMCX3, ARMCX6, ARNT, ARNT2, ARPC5, ARPC5L, ASF1B, ASNS, ASPM, ATAD2, ATAD3A, ATF5, ATG10, ATMIN, ATP2A2, ATP6V0A2,
ATP6V0A4, ATP6V1B1, ATP6V1G1, ATRX, AUNIP, AURKA, AURKB, AXIN1, B4GALNT1, B4GALT2, BAK1, BATF, BAZ1A, BCAR3, BCAS1, BCAS2, BCAS3, BCKDHB, BCL2, BCL2L1, BCL6, BCS1L, BFSP2, BIK, BIRC5,
BLMH, BLVRB, BLZF1, BMP7, BMS1, BNIPL, BOP1, BRD8, BRI3BP, BRIX1, BTG1, BTG2, BUB1, BUB1B, BUB3, BUD23, C11orf24, C12orf43, C1orf216, C1QBP, C1QTNF6, C2orf15, C5orf24, C6orf141, CA12,
CA2, CAD, CALHM2, CALM1, CALML5, CAMK1D, CAMK2G, CAMK2N1, CAPN1, CAPZA1, CASP6, CBR3, CBX5, CBX6, CCDC117, CCDC120, CCDC85B, CCDC86, CCNA2, CCNB1, CCNB2, CCND1, CCNE2, CCNF, CCNG1,
CCT5, CCT7, CD151, CD24P4, CD55, CD9, CDC14B, CDC20, CDC45, CDCA4, CDCA5, CDCA7, CDCA8, CDK1, CDK2, CDK4, CDK5RAP2, CDKN2B, CDKN3, CDR2, CDT1, CDV3, CEACAM6, CEBPD, CELSR2,
CEMIP2, CENPA, CENPM, CENPN, CEP55, CERK, CFAP298-TCP10L, CFAP68, CGN, CHAF1B, CHCHD3, CHD6, CHEK1, CHPT1, CHRNA5, CIRBP, CIT, CKAP5, CKB, CKLF, CKS1B, CKS2, CLMN, CLN3, CLTC,
CLU, CLUH, CMC2, CMKLR2, CMSS1, CNIH2, COA7, COBL, COMT, CPE, CRABP2, CREB3L4, CREBBP, CRELD2, CRIM1, CRIP2, CRKL, CSAD, CSE1L, CSK, CSNK1A1, CSRNP1, CSRP1, CSTA, CTDSP2,
CTNNA1, CTNNAL1, CTPS1, CTR9, CTSA, CTSD, CTSL, CTXN1, CUEDC1, CUL4B, CXXC5, CYB5R1, CYP1B1, CYP2J2, CYP4F11, CYP4F3, CYRIB, DAPP1, DARS2, DBF4, DCAF11, DCAF13, DCAF4, DCLRE1B, DCTPP1,
DDAH1, DDIAS, DDIT4, DDX10, DDX18, DDX21, DDX39A, DDX56, DEPTOR, DGKZ, DHCR7, DHODH, DHRS2, DHTKD1, DHX33, DHX34, DHX37, DHX9, DIABLO, DIP2B, DKC1, DKK1, DLGAP5, DLX3, DMC1,
DNAJA1, DNAJB9, DNAJC15, DNAJC9, DOK1, DONSON, DPH2, DPM2, DPYSL2, DPYSL4, DRAM1, DSCC1, DTL, DTNA, DTYMK, DUSP1, DUSP5, DUT, DYNLT3, E2F2, E2F6, EAPP, ECE2, ECI1, EDN1,
EEF1E1, EEIG1, EFEMP1, EFHD1, EFNA1, EFNB2, EGR1, EHD1, EIF2D, EIF3A, EIF4A2, EIF5A, EIF5B, ELF1, ELOVL5, ELOVL6, EML2, EMP2, ENC1, ENTR1, EPCAM, EPS8L2, ERBB3, ERH, ERLIN1,
ERRFI1, ESPL1, ETFA, EVA1B, EXO1, EXO5, EXOSC2, EXOSC5, EXOSC8, EXOSC9, EZH2, FAABTP, FADS1, FAM107B, FAM20C, FAM216A, FAM217B, FANCG, FARSA, FBXL22, FBXL6, FBXO5, FEN1, FEZ2, FGFR4,
FGFRL1, FHOD1, FIRRM, FKBP14, FKBP4, FKBP5, FNBP1, FOS, FOXA1, FOXI1, FOXM1, FTH1, FUNDC1, FUT8, FYTTD1, FZD2, GAB2, GABARAPL2, GABPB1, GABPB2, GADD45B, GAL, GARRE1, GARS1, GART,
GCH1, GCSH, GDF15, GDPD3, GEMIN4, GEMIN5, GEMIN6, GFOD1, GFRA1, GINS2, GINS3, GLA, GLB1L2, GLI4, GLRX5, GMNN, GNL2, GNL3L, GNPNAT1, GOLGA2, GOLGB1, GPER1, GPR155, GPR160, GPRC5A,
GPRC5C, GPSM2, GRAMD1A, GREB1, GRN, GTF2H2, GTF2H4, GTPBP3, GTPBP4, H1-10, H1-2, H2AC18, H2AC20, H2AC25, H2AC6, H2AC8, H2AX, H2AZ1, H2AZ2, H2BC21, H2BC5, H2BC6, H2BC8, H3C10, H3C4,
H4C3, H4C8, HADH, HADHB, HAUS1, HAUS2, HAUS7, HCAR1, HELLS, HEXIM1, HILPDA, HJURP, HLA-DRB5, HMGB1, HMGB2, HMGCR, HMMR, HNRNPA3, HNRNPAB, HNRNPH1, HNRNPK, HNRNPR, HNRNPU, HOMER2, HOXC6,
HPDL, HPRT1, HPS5, HROB, HSD17B7, HSP90AA1, HSPA14, HSPA8, HSPB8, HSPD1, HSPE1, HSPH1, HYLS1, ICA1, ICAM3, ID2, ID3, IDI1, IDS, IER3, IFI6, IFRD1, IFRD2, IFT43, IFT88,
IGBP1, IGFBP4, IL17RB, IL18, ILF3, IMP4, INHBB, INIP, INSIG1, IPO4, IQCN, IQGAP3, IRF1, IRF2BPL, IRF7, IRF9, ISG15, ISG20, ISOC1, IST1, ITCH, ITGA2, ITGAE, ITM2B, JAK1,
JARID2, JPT1, JUP, KCNH6, KCNK15, KCNK6, KCTD6, KDM5B, KIAA0513, KIF11, KIF14, KIF20A, KIF23, KIF2C, KIF4A, KIFC1, KIFC3, KLF4, KLHDC2, KLHL28, KMT5B, KNTC1, KPNA2, KRT80, KRT86,
KTI12, KTN1, KYNU, LAMB1, LARS1, LBR, LDHA, LETMD1, LGALS3, LGALS8, LIG1, LIMA1, LMBRD1, LMCD1, LMNB1, LMNB2, LRFN4, LRP10, LRP8, LRR1, LRRC2, LTBP1, LTC4S, LYRM7, LYSMD2,
MACF1, MAD2L2, MAEA, MAK16, MANF, MAP6D1, MASTL, MAT2A, MAT2B, MATN2, MB, MCCC1, MCL1, MCM10, MCM2, MCM3, MCM4, MCM5, MCM7, MCM8, MDC1, MELK, METTL1, METTL21A, METTL2A,
MGP, MICAL3, MICB, MIDEAS, MIGA1, MIIP, MIMS2, MIS18A, MISP, MKI67, MKKS, MLEC, MMP17, MOCOS, MORC4, MPHOSPH10, MPZL2, MREG, MRFAP1, MRPL10, MRPL15, MRPL17, MRPL18, MRPL45, MRPS2,
MRPS34, MSH3, MSRB3, MSTO1, MSX2, MT1H, MT1X, MT2A, MTFP1, MTHFD1L, MTPN, MUC1, MVD, MXD3, MXD4, MYB, MYBBP1A, MYBL2, MYC, MYH14, MYH9, MYO19, MYO1B, MYO6, MYOF,
MZT2B, N4BP2, NAA50, NAE1, NARF, NBR1, NCAPD2, NCAPG, NCAPG2, NCAPH, NCOA3, NCOA7, NDC80, NDRG1, NDUFAF2, NDUFAF4, NDUFC2, NEBL, NETO2, NFATC3, NFKBIA, NHERF1, NHP2, NIBAN2, NIFK,
NIP7, NKAIN1, NKD2, NLN, NME1, NMNAT1, NOC2L, NOC3L, NOLC1, NOP16, NOP58, NOTCH1, NOTCH2NLA, NPDC1, NPEPL1, NPM3, NQO1, NQO2, NR2C2AP, NR2F2, NR4A2, NRBP1, NRDC, NRIP1, NRM,
NT5C3A, NT5E, NTMT1, NUBPL, NUCB2, NUCLEOLIN, NUDC, NUDT1, NUDT4, NUP107, NUP155, NUP205, NUP35, NUP85, NUP93, NUSAP1, NXPE2, NXT1, OCLN, OGFOD1, OGG1, OIP5, OLAH, OLFM1, OPTN,
ORAI3, ORC1, OSBPL2, OSBPL7, OSGIN1, OSR2, OSTF1, OVOL2, PA2G4, PABPC3, PACSIN1, PAICS, PAK1IP1, PARP1, PARP2, PAWR, PBK, PCGF6, PCLAF, PCNA, PCSK6, PDCD11, PDCD2L, PDCD5, PDCL3,
PDIA3, PDLIM5, PDSS1, PDZK1, PFAS, PFDN5, PGLYRP2, PHACTR2, PHF5A, PHGDH, PHLDA2, PIGP, PIK3R1, PIMREG, PINK1, PIP4K2A, PISD, PITPNC1, PKM, PLAAT3, PLAU, PLEC, PLEKHF2, PLEKHH1, PLK1,
PLK4, PLLP, PLOD2, PLOD3, PLPBP, PLPP2, PLXNB2, PMEPA1, PMM2, PMP22, PMPCB, PNP, PNPLA7, POC1A, POLA2, POLD1, POLD2, POLD3, POLE2, POLE3, POLH, POLQ, POLR1B, POLR1C, POLR1G,
POLR2D, POLR3K, PPAN, PPAT, PPIA, PPIF, PPIL1, PPME1, PPP1R3C, PPP2R2A, PPP2R2C, PPP4R3B, PPRC1, PPT1, PRC1, PRELID1, PRICKLE2, PRIM1, PRKCH, PRKDC, PRMT5, PRNP, PROM2, PRPF4, PRR11,
PRR15L, PRR3, PRRC1, PRRC2A, PRSS23, PRSS8, PSMA6, PSMD11, PSMD2, PSMG1, PSMG3, PSRC1, PTCD3, PTGES2, PTGES3, PTPRF, PTPRK, PTRH2, PTTG1, PTTG2, PUM3, PUS1, PUS7, PWP2, PYCR1,
PYGL, R3HDM1, RAB24, RAB26, RAB31, RAB5IF, RAB6A, RAB9A, RACGAP1, RAD51AP1, RAD51B, RAD51C, RAD54L, RAD9A, RAI14, RAMP1, RANBP1, RAP1GAP, RAPGEFL1, RARA, RARG, RASD1, RASL11B, RBBP8, RBBP8NL,
RBM14, RBM47, RCAN1, RCC1, RCL1, RECQL4, REEP1, RERE, RERG, RFC2, RFC3, RFC4, RFTN1, RFX5, RGL2, RGS16, RHBDF1, RHOBTB3, RHOC, RHOD, RIOK1, RNASEH2A, RNASEH2B, RNF130, RNF43,
RNFT1, RNPS1, RP4-697K14.7, RPL13, RPL13A, RPL21, RPL26, RPL34, RPL37, RPL7, RPL8, RPL9, RPP25, RPP40, RPS13, RPS18, RPS6KA5, RRM1, RRM2, RRP12, RRS1, RUVBL1, RUVBL2, RXRA, S100A10,
S100A11, S100A16, S100A6, SAC3D1, SACK1D, SAT1, SCARB1, SCARB2, SCFD2, SCIN, SCRN2, SDC1, SDF2L1, SEC11C, SEC63, SEH1L, SELENBP1, SEMA3C, SEMA4A, SERHL, SERINC1, SERPINA3, SERPINB1, SFXN1, SFXN2,
SFXN4, SGCG, SH3BGRL, SH3BP4, SH3YL1, SHCBP1, SIAH2, SIL1, SIVA1, SKA1, SKP2, SLC12A7, SLC17A5, SLC19A1, SLC1A5, SLC22A23, SLC22A5, SLC25A1, SLC25A15, SLC25A19, SLC25A25, SLC25A28, SLC25A33, SLC26A11, SLC26A2,
SLC26A4, SLC27A2, SLC27A5, SLC29A1, SLC2A10, SLC2A8, SLC35A1, SLC35B1, SLC38A1, SLC38A2, SLC3A2, SLC44A2, SLC66A3, SLC67A1, SLC6A14, SLC7A11, SLC7A5, SLC9A1, SLF2, SLX9, SMAP1, SMG1, SMIM14, SMN1, SMPD4,
SNAPC1, SNAPIN, SNRNP25, SNRNP35, SNRPA1, SOX3, SOX4, SPAG5, SPATS2L, SPDEF, SPDL1, SPINT1, SQLE, SQOR, SQSTM1, SREBF1, SRF, SRM, SRPRB, SRSF2, SSBP2, SSH3, SSRP1, ST3GAL1, ST7,
STAG2, STAP2, STAT2, STC1, STMN1, STOM, STON1, STT3A, STXBP4, SUCLG1, SUPT16H, SURF6, SUSD4, SUV39H2, SVIL, SWSAP1, SYAP1, SYT12, SYTL2, TACC1, TADA3, TAF7, TAF9, TAMM41, TAPBP,
TASOR2, TATDN1, TAX1BP1, TBC1D31, TCF7, TCOF1, TEDC2, TEF, TENT5C, TEP1, TFAM, TFAP2C, TFDP1, TFF1, TFPI, TFRC, TGIF1, TGIF2, THBS1, TICRR, TIMELESS, TIMM21, TIMP3, TIPARP, TJP2,
TK1, TLCD3A, TLE1, TLE2, TLN2, TM7SF2, TMBIM4, TMC4, TMEM132A, TMEM164, TMEM165, TMEM167B, TMEM17, TMEM256, TMEM267, TMEM38B, TMEM97, TMPO, TMSB4X, TMSB4XP6, TNFRSF11B, TNFRSF12A, TNFRSF21, TNFRSF25, TNS3,
TOB1, TOM1L2, TOMM40, TOP2A, TOPBP1, TP53INP1, TPBG, TPD52L1, TPM1, TPX2, TRA2A, TRAFD1, TRAM2, TRAP1, TREX1, TRIM24, TRIM28, TRIM4, TRIM58, TRIM74, TRIP10, TRIP13, TRMT1, TRMT61A, TROAP,
TSC22D1, TSC22D3, TSC22D4, TSEN34, TSKU, TSLIG3A, TSPAN1, TSPAN31, TSPAN5, TSPO, TTF2, TTK, TUBA1C, TUBA3C, TUBB4B, TUBB6, TUBG1, TUBGCP4, TUFT1, TWF1, TWNK, TXNDC15, TXNIP, TYMS, UBALD2,
UBE2C, UBE2H, UBE2S, UBE2T, UBIAD1, UCHL5, UCK2, UGCG, UGDH, UGT1A8, UHRF1, UNC119, UNG, UPF3B, UPK2, UQCC2, USP14, USP6, UTP3, UTP4, VAMP5, VAMP8, VASN, VHL, VKORC1,
VMP1, VOPP1, VPS41, VSIG1, VTCN1, WASHC3, WBP1, WDHD1, WDR12, WDR4, WDR46, WDR5, WDR74, WDSUB1, WWC1, WWP1, XBP1, XPC, XPO4, XPOT, XRCC2, XRCC5, YARS1, YIPF4, YPEL3,
YPEL5, YWHAH, ZBED8L, ZC3H14, ZDHHC14, ZDHHC7, ZER1, ZFP36L1, ZFYVE1, ZG16B, ZMYND19, ZNF136, ZNF14, ZNF217, ZNF239, ZNF26, ZNF277, ZNF33A, ZNF358, ZNF417, ZNF430, ZNF440, ZNF454, ZNF524, ZNF549,
ZNF581, ZNF623, ZNF665, ZNF667, ZNF689, ZNF696, ZNF703, ZNF786, ZSWIM8, ZWILCH, ZWINT, ZYX

Signature: Breast_Mutarelli08_1488genes
Additional File 2-Selected gene list corresponding to the cluster analysis shown in Figure 2 and 3. Each gene is accompanied by its measured signal over time (data shows average log2 ratios  normalized with quantile method). Genes with one or more missing Deleted Columns with gene expression time course data from table
